GPI-mannose ethanolamine phosphate phosphodiesterase activity
Rattus norvegicus, Gene Ontology annotations

A phosphoric diester hydrolase activity that removes the ethanolamine phosphate from mannose 2 of a GPI anchor.

Identifier: GO:0062050
Parent terms: is a phosphoric diester hydrolase activity
Aspect: molecular function
Evidence codes: ISS sequence or structural similarity

Genes annotated directly (1):
- Mppe1 (metallophosphoesterase 1): enables, ISS
